microRNA set: GO0051881 regulation of mitochondrial membrane potential
Species: Homo sapiens
Database: miEAA, miRWalk GO mature

microRNAs (71):
hsa-miR-34c-5p, hsa-miR-320a-3p, hsa-miR-148a-3p, hsa-miR-197-3p, hsa-miR-122-5p, hsa-miR-24-2-5p, hsa-miR-182-5p, hsa-miR-19b-3p, hsa-miR-204-5p, hsa-miR-377-3p, hsa-miR-200c-3p, hsa-miR-15a-5p, hsa-mir-491, hsa-let-7g-5p, hsa-miR-196b-5p, hsa-miR-34b-5p, hsa-miR-181b-5p, hsa-miR-449a, hsa-miR-15b-5p, hsa-miR-181c-5p, hsa-miR-29c-3p, hsa-miR-16-5p, hsa-miR-125a-5p, hsa-miR-26b-5p, hsa-miR-615-3p,
hsa-miR-103a-3p, hsa-miR-34a-5p, hsa-miR-365a-3p, hsa-let-7c-5p, hsa-miR-296-5p, hsa-miR-504-5p, hsa-miR-34b-3p, hsa-miR-21-5p, hsa-let-7b-5p, hsa-miR-92a-3p, hsa-miR-484, hsa-miR-491-5p, hsa-miR-136-5p, hsa-miR-143-3p, hsa-miR-181d-5p, hsa-miR-378a-3p, hsa-miR-153-3p, hsa-miR-383-5p, hsa-miR-133a-3p, hsa-miR-451a, hsa-miR-29a-3p, hsa-miR-200b-3p, hsa-miR-421, hsa-miR-1-3p, hsa-miR-17-5p,
hsa-miR-324-5p, hsa-miR-106b-5p, hsa-miR-96-5p, hsa-miR-215-5p, hsa-let-7a-5p, hsa-miR-192-5p, hsa-miR-30a-5p, hsa-miR-125b-5p, hsa-miR-20a-5p, hsa-miR-221-3p, hsa-miR-195-5p, hsa-miR-29b-3p, hsa-miR-148b-3p, hsa-miR-193b-3p, hsa-miR-181a-5p, hsa-miR-630, hsa-miR-23b-3p, hsa-miR-7-5p, hsa-miR-130b-3p, hsa-miR-429, hsa-miR-375-3p
